Gene list: DIABETIC RETINOPATHY IN T2D
Species: Homo sapiens
Database: Enrichr library GWAS Catalog 2025
Set type: genes mapped to variants associated with a trait
Resource: https://www.ebi.ac.uk/gwas

Genes (11):
- CEP162 (centrosomal protein 162)
- CMTM8 (CKLF like MARVEL transmembrane domain containing 8)
- CNOT10 (CCR4-NOT transcription complex subunit 10)
- GADL1 (GAD like acidic amino acid decarboxylase 1)
- GUCY1B1 (guanylate cyclase 1 soluble subunit beta 1)
- MTHFS (methenyltetrahydrofolate synthetase)
- OSBPL10 (oxysterol binding protein like 10)
- PALM2AKAP2 (PALM2 and AKAP2 fusion)
- STT3B (STT3 oligosaccharyltransferase complex catalytic subunit B)
- TBX18 (T-box transcription factor 18)
- ZNF860 (zinc finger protein 860)
